TBL2 (Homo sapiens): relations recorded in curated interaction databases

TBL2 interacts with ACOT7 (BioGRID) [PMID 35008187]; AGO1 (IntAct) [PMID 17932509]; AHCY (IntAct) [PMID 28877994]; ATF4 (BioGRID) [PMID 26239904]; ATG16L1 (BioGRID) [PMID 30196744]; ATP2A1 (BioGRID) [PMID 34079125]; BCL6 (BioGRID) [PMID 35008187]; BGLT3 (BioGRID) [PMID 33543443]; BRD7 (BioGRID) [PMID 30940648]; BTF3 (BioGRID) [PMID 33644029]; C3orf52 (BioGRID) [PMID 33961781]; C9orf78 (BioGRID) [PMID 35241646]; CA9 (BioGRID) [PMID 28692057]; CCDC47 (BioGRID) [PMID 35271311]; CCNF (BioGRID) [PMID 36114006]; CDH5 (IntAct/BioGRID) [PMID 28514442, 33961781]; CDV3 (BioGRID) [PMID 22939629]; CFTR (IntAct) [PMID 36012204]; CHCHD3 (BioGRID) [PMID 31536960]; CHRNA1 (BioGRID) [PMID 33961781]; CIAO1 (IntAct/BioGRID) [PMID 24981860]; CLEC4A (BioGRID) [PMID 33961781]; CLUAP1 (BioGRID) [PMID 29615496]; CNR2 (IntAct/BioGRID) [PMID 31616248]; COPS5 (IntAct/BioGRID) [PMID 21145461].
TBL2 interacts with CTTN (IntAct) [PMID 28877994]; CUL3 (IntAct/BioGRID) [PMID 21145461]; DDRGK1 (BioGRID) [PMID 32807901]; DNAJC1 (BioGRID) [PMID 33957083]; DNAJC16 (BioGRID) [PMID 33957083]; DOT1L (BioGRID) [PMID 35850772]; DPEP1 (IntAct/BioGRID) [PMID 28514442, 33961781]; EIF2AK3 (BioGRID) [PMID 25393282, 25976671, 26239904]; EMC2 (IntAct/BioGRID) [PMID 26496610]; EMD (BioGRID) [PMID 34079125]; ENTREP1 (BioGRID) [PMID 26186194]; EP300 (BioGRID) [PMID 33742100]; ESR1 (IntAct/BioGRID) [PMID 21182205, 31527615, 33731348]; EVA1B (BioGRID) [PMID 33961781]; EVA1C (BioGRID) [PMID 26186194, 33961781]; FAM20C (BioGRID) [PMID 32149426]; FAXC (BioGRID) [PMID 33961781]; FGFR1 (IntAct/BioGRID) [PMID 31980649]; FZR1 (BioGRID) [PMID 33306668]; GABRE (BioGRID) [PMID 33961781]; GLRA3 (BioGRID) [PMID 33961781]; GPRC5C (BioGRID) [PMID 33961781]; GRB7 (BioGRID) [PMID 34718347]; GRK5 (BioGRID) [PMID 22952844]; GSK3A (BioGRID) [PMID 27684187].
TBL2 interacts with H4C1 (BioGRID) [PMID 30804502]; H4C11 (BioGRID) [PMID 30804502]; H4C12 (BioGRID) [PMID 30804502]; H4C13 (BioGRID) [PMID 30804502]; H4C14 (BioGRID) [PMID 30804502]; H4C15 (BioGRID) [PMID 30804502]; H4C16 (BioGRID) [PMID 30804502]; H4C2 (BioGRID) [PMID 30804502]; H4C3 (BioGRID) [PMID 30804502]; H4C4 (BioGRID) [PMID 30804502]; H4C5 (BioGRID) [PMID 30804502]; H4C6 (BioGRID) [PMID 30804502]; H4C8 (BioGRID) [PMID 30804502]; H4C9 (BioGRID) [PMID 30804502]; HABP4 (BioGRID) [PMID 28695742]; HDAC6 (BioGRID) [PMID 35676659]; HLA-G (BioGRID) [PMID 33961781]; HSPA1A (BioGRID) [PMID 32687490]; HSPA1B (BioGRID) [PMID 32687490]; HSPA7 (BioGRID) [PMID 32687490]; IMMT (BioGRID) [PMID 31536960]; ISG15 (BioGRID) [PMID 33024031]; ITGAD (BioGRID) [PMID 33961781]; JUN (IntAct) [PMID 25609649]; KCNC4 (BioGRID) [PMID 33961781].
TBL2 interacts with KIF14 (BioGRID) [PMID 31586073]; KRAS (IntAct/BioGRID) [PMID 30194290]; LGR4 (BioGRID) [PMID 33961781]; LMBR1L (BioGRID) [PMID 31073040]; LMNA (BioGRID) [PMID 32344865]; LRRC59 (BioGRID) [PMID 31536960, 32788342, 34079125]; MAGEB2 (BioGRID) [PMID 33961781]; MAP1B (BioGRID) [PMID 35777956]; MEN1 (BioGRID) [PMID 35850772]; MEOX2 (BioGRID) [PMID 26871637]; MFSD4A (BioGRID) [PMID 33961781]; MRPL53 (BioGRID) [PMID 22939629]; MTDH (IntAct/BioGRID) [PMID 34591612]; MYC (IntAct) [PMID 21150319]; NAPA (IntAct) [PMID 28877994]; NAPG (IntAct) [PMID 28877994]; NCLN (BioGRID) [PMID 35271311]; NDUFA2 (BioGRID) [PMID 22939629, 31536960]; NDUFA7 (BioGRID) [PMID 22939629]; NDUFS1 (BioGRID) [PMID 31536960]; NDUFS4 (BioGRID) [PMID 31536960]; NF2 (BioGRID) [PMID 26549023]; NFX1 (BioGRID) [PMID 31059266]; NHLRC2 (BioGRID) [PMID 30397336]; NPC1 (BioGRID) [PMID 33144569].
TBL2 interacts with NR3C1 (BioGRID) [PMID 31182584]; NRAS (IntAct/BioGRID) [PMID 30194290]; NTRK1 (BioGRID) [PMID 25921289]; NUP35 (BioGRID) [PMID 32344865]; OTULINL (BioGRID) [PMID 31056421]; P2RY6 (IntAct/BioGRID) [PMID 30833792]; PANX1 (BioGRID) [PMID 34079125]; PCDHB3 (BioGRID) [PMID 33961781]; PCDHGC4 (BioGRID) [PMID 33961781]; PDPK1 (IntAct/BioGRID) [PMID 20562859, 26186194, 28514442, 33961781]; PHGDH (IntAct) [PMID 28877994]; PIGH (BioGRID) [PMID 33961781]; PLEKHA4 (BioGRID) [PMID 31091453]; PLEKHA7 (IntAct) [PMID 28877994]; PMAIP1 (BioGRID) [PMID 32913203]; PPP1R15A (BioGRID) [PMID 26239904]; PRKN (BioGRID) [PMID 35256949, 35509820]; PRKRA (BioGRID) [PMID 33961781]; PTAFR (BioGRID) [PMID 33961781]; PTPN5 (BioGRID) [PMID 27432908]; RAC2 (BioGRID) [PMID 31871319]; RAMP3 (BioGRID) [PMID 33961781]; RBM27 (BioGRID) [PMID 22939629]; RECQL4 (BioGRID) [PMID 29229926]; RHOA (BioGRID) [PMID 31871319].
TBL2 interacts with RIGI (BioGRID) [PMID 32513696]; RIPK4 (IntAct/BioGRID) [PMID 26972000]; RMDN3 (BioGRID) [PMID 32877691]; RNF113A (BioGRID) [PMID 35819319]; RNF2 (BioGRID) [PMID 24457600]; RPL10 (IntAct/BioGRID) [PMID 26496610]; RPL13 (BioGRID) [PMID 33961781]; RPLP0 (BioGRID) [PMID 33961781]; RPN1 (IntAct) [PMID 28877994]; RPN2 (BioGRID) [PMID 34079125]; RPRD1B (IntAct) [PMID 28877994]; RPS19 (BioGRID) [PMID 22939629]; RPSA (IntAct) [PMID 28877994]; RRBP1 (IntAct) [PMID 28877994]; RRP8 (BioGRID) [PMID 33961781]; RSPRY1 (IntAct) [PMID 28877994]; RTN3 (BioGRID) [PMID 33961781]; RTN4 (BioGRID) [PMID 26186194]; RYBP (IntAct) [PMID 34316702]; SAFB (IntAct) [PMID 28877994]; SARNP (BioGRID) [PMID 22939629]; SCAP (BioGRID) [PMID 33961781]; SCP2 (BioGRID) [PMID 22939629]; SDC4 (IntAct) [PMID 28877994]; SEC13 (IntAct) [PMID 28877994].
TBL2 interacts with SEC23A (IntAct) [PMID 28877994]; SEC23B (IntAct) [PMID 28877994]; SEC24C (IntAct) [PMID 28877994]; SEC61B (BioGRID) [PMID 32788342, 34079125]; SEC62 (BioGRID) [PMID 34079125]; SEC63 (BioGRID) [PMID 33957083, 33961781]; SEH1L (IntAct) [PMID 28877994]; SEMA7A (IntAct) [PMID 28877994]; SEPHS1 (IntAct) [PMID 28877994]; SEPTIN2 (IntAct) [PMID 28877994]; SEPTIN7 (IntAct) [PMID 28877994]; SERBP1 (BioGRID) [PMID 28695742]; SERPINH1 (IntAct/BioGRID) [PMID 22939629, 28877994]; SET (IntAct) [PMID 28877994]; SETD1A (IntAct) [PMID 28877994]; SF1 (IntAct) [PMID 28877994]; SF3B4 (BioGRID) [PMID 22939629]; SFPQ (IntAct) [PMID 28877994]; SGF29 (IntAct) [PMID 28877994]; SGTA (IntAct) [PMID 28877994]; SH3GL1 (IntAct) [PMID 28877994]; SH3KBP1 (IntAct) [PMID 28877994]; SHKBP1 (IntAct) [PMID 28877994]; SIPA1L3 (IntAct) [PMID 28877994]; SKAP1 (BioGRID) [PMID 26186194].
TBL2 interacts with SLBP (IntAct) [PMID 28877994]; SLC25A21-AS1 (BioGRID) [PMID 36717926]; SMN1 (IntAct) [PMID 28877994]; SMN2 (IntAct) [PMID 28877994]; SMTN (IntAct) [PMID 28877994]; SMURF1 (BIND) [PMID 15761153]; SNRNP70 (IntAct/BioGRID) [PMID 28877994, 29802200]; SNW1 (IntAct) [PMID 28877994]; SNX9 (IntAct) [PMID 28877994]; SOD2 (BioGRID) [PMID 22939629]; SORBS1 (IntAct) [PMID 28877994]; SORBS2 (IntAct) [PMID 28877994]; SOX2 (BioGRID) [PMID 34732716]; SPINT1 (IntAct) [PMID 28877994]; SPINT2 (BioGRID) [PMID 26186194, 33961781]; SPTAN1 (IntAct) [PMID 28877994]; SPTBN1 (IntAct) [PMID 28877994]; SQSTM1 (IntAct) [PMID 28877994]; SRC (IntAct) [PMID 28877994]; SRRM2 (IntAct) [PMID 28877994]; SRRT (IntAct) [PMID 28877994]; SSR1 (IntAct/BioGRID) [PMID 28877994, 34079125]; ST7 (BioGRID) [PMID 29395067]; STOML2 (IntAct) [PMID 28877994]; STON2 (IntAct) [PMID 28877994].
TBL2 interacts with SUGP1 (BioGRID) [PMID 22939629]; SUZ12 (BioGRID) [PMID 24457600]; TCTN2 (IntAct/BioGRID) [PMID 26638075]; TCTN3 (IntAct/BioGRID) [PMID 26638075]; TEX264 (BioGRID) [PMID 33961781]; TIPARP (BioGRID) [PMID 35439318]; TMEM169 (BioGRID) [PMID 33961781]; TMEM9B (BioGRID) [PMID 33961781]; TOP1 (BioGRID) [PMID 26239904]; TPTE (BioGRID) [PMID 28675297]; TRIM25 (BioGRID) [PMID 29117863]; TRIM67 (BioGRID) [PMID 36215168]; TSPAN15 (BioGRID) [PMID 33961781]; TSPAN17 (BioGRID) [PMID 26186194]; UBE2O (BioGRID) [PMID 36273042]; UFL1 (BioGRID) [PMID 32807901]; UNC93B1 (IntAct/BioGRID) [PMID 30833792]; USP44 (IntAct/BioGRID) [PMID 19615732]; VSIG4 (BioGRID) [PMID 33961781]; WFS1 (BioGRID) [PMID 31536960]; WIF1 (BioGRID) [PMID 33961781]; WWP2 (BioGRID) [PMID 31048545]; XPC (IntAct) [PMID 34591642]; ZBTB2 (BioGRID) [PMID 33301849]; ZC3H18 (BioGRID) [PMID 29298432].
TBL2 interacts with ZDHHC5 (IntAct) [PMID 31402609]; ZRANB1 (BioGRID) [PMID 35944360].